BICR31
Homo sapiens, Harmonizome dataset CCLE Cell Line Gene CNV Profiles

cell line derived from upper_aerodigestive_tract (Cancer Cell Line Encyclopedia)

Set type: cell line
Association: gene-cell line associations by copy number variation of gene across cell lines
Measurement: copy number variation by microarray

High copy number (1082):
GRID2IP, DAGLB, CYTH3, LOC401052, AP5Z1, VHL, TADA3, LHFPL4, CIDECP1, CIDEC, ARPC4, PRRT3-AS1, CARD11, CRELD1, FANCD2OS, GRM7, GHRLOS, SETD5, EMC3, BRPF1, RAC1, ARPC4-TTLL3, TTLL3, RPUSD3, THUMPD3-AS1,
SEC13, FANCD2, BRK1, OGG1, GHRL, IL17RE, IL17RC, MIR885, KRT20, IRAK2, ZDHHC4, PMS2CL, KDELR2, INTS15, ZNF12, CAMK1, ZNF853, CPNE9, THUMPD3, LINC00852, MIR4656, JAGN1, PRRT3, TATDN2, ATP2B2,
MTMR14, FOXK1, FAM220A, SSUH2, LINC00312, LMCD1, RAD18, CAV3, OXTR, RADIL, PAPOLB, AIMP2, EIF2AK1, USP42, PMS2, C1GALT1, IMPACT, COL28A1, LMCD1-AS1, MIOS, RPA3, UMAD1, ZNF676, PSMG3, TFAMP1,
PSMG3-AS1, MRM2, NUDT1, SNX8, AMZ1, CHST12, TTYH3, ELFN1, EIF3B, MIR4648, BRAT1, MIR4655, LFNG, MAD1L1, ZNF211, ZNF134, ZNF530, ZNF154, ZSCAN4, ZNF671, ZNF551, ZNF586, ZNF776, ZSCAN5B, GALP,
OCM, ZNF444, MMD2, NLRP5, NLRP8, CCZ1, OCIAD1, RNF216P1, ACTB, RBAKDN, RBAK, RBAK-RBAKDN, RNF216-IT1, SLC29A4, FSCN1, TNRC18, MIR589, FBXL18, ZNF815P, RNF216, GNA12, LOC100131257, SRGAP3, TNS4, KRT10-AS1,
KRT12, KRT10, KRT28, NLRP13, NLRP4, NLRP11, ZFAND2A, UNCX, INTS1, MICALL2, MAFK, TMEM184A, ZNF835, SMIM17, ZFP28, PEG3-AS1, PEG3, ZIM2, ZNF667-AS1, ZNF471, MIMT1, ZNF470, ZNF667, ZNF304, TRAPPC2B,
ZNF547, ZNF543, ZNF548, ZNF749, ZNF17, VN1R1, ZNF416, ZIK1, ZNF329, ZSCAN18, ZNF274, ZSCAN1, ZNF135, ZNF419, ZNF772, ZNF773, LOC100128398, ZNF550, FKBP1AP1, ZNF460, ZNF587B, ZNF587, ZNF814, ZNF417, ZNF256,
ZNF552, C19orf18, ZNF544, MIR4754, ZNF606, ZNF497, ZNF8, A1BG-AS1, A1BG, ZSCAN22, ZNF837, LOC646862, ZNF584, AURKC, ZNF805, SLC27A5, ZBTB45, ZNF324B, ZNF324, ZNF446, NOX4, LILRB1, LILRP2, LILRB4, ZNF132,
FCAR, NCR1, NLRP7, TMEM86B, ZNF542P, ZNF582-DT, ZNF583, PPP6R1, HSPBP1, ZNF582, ZNF787, ZSCAN5A, TYR, OSBPL1A, EPS8L1, TNNT1, PTPRH, DNAAF3, SYT5, TNNI3, MIR4300, ZIM3, DUXA, USP29, ZNF264,
WIPI2, KIR3DL3, KIR2DL3, FAM20C, LOC442497, FOXL3-OT1, MIR339, DNAAF5, FLJ44511, PDGFA, PRKAR1B, SUN1, ADAP1, GET4, CCZ1B, ZNF208, ZXDB, FAAH2, KRT26, KRT25, KRT27, KRT24, ZXDA, PRCP, FAM181B,
SLAIN2, NFXL1, CORIN, CNGA1, NIPAL1, TXK, LILRA1, CYP2W1, COX19, IQCE, KIR3DX1, LAIR2, LILRA2, EED, CCDC89, CREBZF, TMEM126A, TMEM126B, PICALM, CCDC83, ZNF71, ZNF418, CHMP2A, TRIM28, UBE2M,
MZF1, LOC100131691, CENPBD2P, PCDH15, NLRP2, FOLH1B, TRIM77, GP6, RDH13, ZNF628, NAT14, SHISA7, UBE2S, ISOC2, TMEM150B, BRSK1, RPL28, IL11, KMT5C, COX6B2, TMEM238, GARIN5B, TMEM190, CCDC90B, PCF11,
ANKRD42, SNORA70E, RAB30-DT, DDIAS, SSC5D, SBK2, SBK3, ZNF579, FIZ1, HIKESHI, CCND2, GPER1, GPR146, KRT222, SMARCE1, CCR7, GPR33, DTD2, HEATR5A, CEBPA, SLC10A4, ZAR1, RAB38, ZNF257, CHLSN,
GRM5-AS1, TOP2A, IGFBP4, MIR548AL, CCDC81, FZD4, LOC100506368, OR7E2P, PRSS23, TMEM135, ZNF549, TARM1, VSTM1, OSCAR, GRM5, NDUFA3, HNRNPA1P10, TMC4, PRPF31, TFPT, CNOT3, LENG1, MBOAT7, TSEN34, LAIR1,
LILRB5, LILRA4, LILRB2, LILRA5, CTSC, ZNF784, ZNF865, ZNF524, CCDC106, ZNF581, ZNF580, U2AF2, PPP1R12C, FRYL, RAB30, PRDM16, NUBPL, ZNF890P, LRRCC1, MIR139, PDE2A, PCDH7, PLA2G6, LENG8, CDC42EP5,
LENG9, SYTL2, ZNF90, MYADM, MIR522, MIR516B1, MIR518A2, MIR521-1, MIR518A1, MIR519A1, MIR527, MIR520H, MIR516A1, MIR517B, MIR517C, MIR518E, MIR518D, MIR520G, MIR520D, MIR1323, MIR523, MIR525, MIR520C, MIR520A, MIR521-2,
MIR519D, MIR526A1, MIR524, MIR520F, MIR520E, LOC284379, MIR517A, MIR520B, MIR518C, MIR518B, MIR518F, MIR498, MIR526B, MIR1283-1, MIR519E, MIR519C, MIR515-1, MIR515-2, MIR512-2, MIR512-1, DPRX, CACNG8, MIR935, CACNG6, MIR4752,
RPS9, CACNG7, TTYH1, ZNF737, ARB2BP, SENP7, MIR708, MIR5579, LILRA3, STARD10, MIR4692, ATG16L2, ARAP1, IMPG2, SPIN2A, SPIN2B, SPIN3, AKAP6, ZKSCAN2, MAN2B2, MRFAP1, ARHGAP5-AS1, PPP2R2C, ZNF331, ZNF430,
ZNF85, ZNF626, ZNF714, PRKCG, MIR519A2, MIR516B2, MIR526A2, MIR516A2, MIR1283-2, MIR519B, ZNF506, EPN1, NLRP9, GSTT4, MIR1270, IL21R-AS1, GTF3C1, IL4R, IL21R, ARHGAP5, TMEM45A, ZNF826P, PHOX2A, INPPL1, FOLR2,
NPAS3, ABI3BP, AQP8, LCMT1-AS2, LCMT1, LOC554206, LAMTOR1, ANAPC15, FOLR3, FOLR1, ZNF93, ZNF253, CLPB, ZNF486, ZNF431, ME3, MIR372, MIR373, MIR371B, MIR371A, NLRP12, ZNF429, GSG1L, GJD3, MTMR3,
PLEKHB1, PAAF1, RELT, MRPL48, P2RY2, GALNT13, P2RY6, COA4, DNAJB13, FLJ21408, TEC, POLD3, MIR4696, XRRA1, RNF169, KCNE3, LIPT2, RBBP6, CDYL2, LRTOMT, MIR3165, ARHGAP17, FAM168A, LILRB3, EMSY,
ZNF493, ZNF708, ZNF738, RAB6A, KRTAP9-8, LINC00664, LOC641367, ZNF100, ZNF43, TENM4, KDM8, NSMCE1, KRTAP9-3, TPBGL, UCP2, ARRB1, MIR326, SPCS2, NEU3, TMEM106C, CHRDL2, LOC283214, PPME1, TNRC6A, SLC5A11,
CDC6, RNF121, IL18BP, NUMA1, LINC00273, LRRC32, ERICH6, WNT11, LILRA6, THAP12, RPS5, NARS2, XPO6, IL27, CLN3, APOBR, NUPR1, SGF29, SULT1A2, RARA, C16orf82, LRFN3, HCST, TYROBP, NFKBID,
NPHS1, APLP1, KIRREL2, SBK1, ARHGEF17, UCP3, SULT1A1, COL2A1, CLIP3, ALKBH6, SYNE4, SDHAF1, GUCY2EP, SERPINH1, MAP6, MOGAT2, TSKU, PGM2L1, LOC100129216, HS3ST4, MSL1, RNU6-52P, TUBA3C, TMEM51, LINC00442,
WIPF2, RAPGEFL1, ARMC5, ZNF843, COX6A2, ITGAD, TGFB1I1, SLC5A2, B3GNT6, OMP, CAPN5, GDPD4, MIR5196, CD22, FFAR1, MYO7A, MAG, UVRAG, FCHSD2, SERP1, EIF2A, OR2AT4, SLCO2B1, ARHGAP33, FAM86C1P,
DEFB108B, PRODH2, GDPD5, ZNF267, ACER3, SNORD15B, SNORD15A, KLHL35, RPS3, LINC00421, ANKRD26P3, LOC728752, C2CD3, ZNF260, ZNF302, VDR, PROSER3, LIN37, HSPB6, U2AF1L4, PSENEN, IGFLR1, HPN, FXYD3, ZNF792,
SCN1B, FXYD7, FXYD1, LGI4, GRAMD1A, HPN-AS1, FXYD5, THAP8, ZNF565, ZNF146, COX7A1, CABYR, MIR320C2, SLC7A5P1, SPN, QPRT, ITGAX, ITGAM, BCKDK, PSPC1, PYDC1, PRSS8, PYCARD, FUS, PRSS36,
KAT8, TRIM72, GARRE1, NR1D1, CASC3, SCGB1B2P, WTIP, AHSP, YBX3P1, CLUHP3, RUSF1, KRABD5, PDCD2L, KCNIP4, GPI, MPHOSPH8, LSM14A, KCTD15, ZNF566, POLR2I, TBCB, CAPNS1, LOC644189, ZFP82, FAM187B,
LINC00879, TSC22D2, LOC100133315, LOC613037, CORO1A, LINC01551, UBA2, SELENOT, ZNF382, ZNF461, HSF2BP, CEBPG, PEPD, CEBPA-DT, DGAT2, DNASE2, HAMP, USF2, PRSS53, ZNF646, VKORC1, ZNF668, SCGB2B2, SCGB2B3P, LOC100134317,
KMT2B, KRTDAP, DMKN, TMEM147, LOC100506469, GAPDHS, SBSN, LOC100862671, TLCD3B, FIMP1, ALDOA, DOC2A, HIRIP3, P4HA3, INO80E, TAOK2, TMEM219, UPK1A, UPK1A-AS1, ETV2, ZBTB32, COX6B1, C16orf54, HAUS5, RBM42,
TTLL12, CLNS1A, AQP11, KIF22, MAZ, PRRT2, ZG16, TSPO, ANKRD20A9P, CHST8, USP35, FFAR2, IER2, STX10, NACC1, LYL1, TRMT1, KATNIP, LSR, ZNF529, STX4, LOC730183, GAB2, LINC00904, LOC400685,
GADD45GIP1, RAD23A, KLF1, SYCE2, GCDH, FARSA, CALR, RTBDN, MAST1, WDR62, ZNF599, ZNF181, AAMDC, RSF1, ZNF30, ATP4A, GDPD3, MAPK3, YPEL3, CDIPTOSP, CDIPT, PAGR1, MVP, TBX6, PPP4C,
SEZ6L2, ASPHD1, KCTD13, DAND5, PAK1, TUFM, MIR4721, METTL4, NDC80, TPTE2, MIR4519, CTF1, FBXL19-AS1, BCL7C, MIR762, FBXL19, ORAI3, RRN3P2, NFATC2IP, MIR4517, KCTD21, KCTD14, ALG8, NDUFC2-KCTD14, NDUFC2,
THRSP, INTS4, CBX3P2, SETD1A, HSD3B7, STX1B, LOC100128682, LINC00665, SMG1P5, SNORA30, FBRS, SRCAP, CD19, RABEP2, ZNF629, PHKG2, RNF40, CFAP119, EMILIN2, EPHA6, KIR2DL1, SGCB, LRRC66, LINC01618, RASL11B,
ATXN2L, SPNS1, LAT, CD2BP2, PRKD1, CACNA1A, MIR4449, ERVMER34-1, SNORA26, DANCR, SPATA18, DCUN1D4, PHKB, ZNF785, ZNF764, ZNF688, ZNF689, THRA, EPHA3, TTC39C, NFIX, TFG, USP46, NPC1, ANKRD29,
SH2B1, LOC100289092, ATP2A1, CSF3, MED24, FRMPD2, ZFP14, TBC1D10B, DCTPP1, SEPHS2, KRTAP5-8, KRTAP5-7, ADGRG7, OCIAD2, KIR2DS4, LAMA3, ZNF747, ZNF768, NADSYN1, SMCHD1, SEPTIN1, MYL11, ZNF771, KRTAP5-10, KRTAP5-9,
KRTAP5-11, KRTAP4-1, KRTAP4-3, KRTAP4-2, KRTAP4-5, KRTAP4-4, KRTAP4-6, KRTAP9-1, KRTAP4-12, KRTAP4-11, GSDMA, PSMD3, PRR14, MIR4518, ITGAL, CWH43, FLJ42102, DHCR7, SCFD2, ZNF48, RASGRP2, KIR3DL2, KRT23, KRTAP4-9, KRTAP2-3,
LRRC3C, KRT39, KRTAP3-1, KRTAP3-2, KRTAP3-3, KRT40, KRTAP1-3, KRTAP1-5, KRTAP1-1, KRTAP2-2, KRTAP2-1, KRTAP9-9, KRTAP9-4, KRTAP2-4, ORMDL3, NRXN2, SF1, PYGM, LOC606724, SLX1A-SULT1A3, SLX1A, SLX1B, LOC388242, BOLA2, LOC613038,
SULT1A4, SULT1A3, BOLA2B, SLX1B-SULT1A4, ROCK1, LNX1-AS1, LNX1-AS2, MTNR1B, SDK1, SMG1P2, KRT14, KRT9, RFPL4A, KRT13, LINC00974, FIP1L1, GSDMB, KRTAP17-1, KRTAP16-1, LNX1, LINC01630, KRT19, KRT15, KRT38, LOC100505782,
KRT36, KRT31, KRT37, KRT32, KRT35, ENTPD5, ZNF410, KRT33A, MEN1, MAP4K2, FAT3, FAM161B, MIR4490, TP53TG3D, MIR3653, SNORD125, AP1B1, RASL10A, TRIM64B, MEX3C, SLC36A4, KRTAP4-8, CHGA, GOLGA5, GSX2,
PAQR3, PTGR2, UBTFL1, EIF1, LGMN, MIR4505, BBOF1, ALDH6A1, MIR4709, NPC2, ISCA2, SYNDIG1L, ABCD4, VRTN, SS18, CDC42BPG, VSX2, PSMA8, RPL21P44, CHIC2, CLVS1, UGT2A3, PROX2, ANXA3, RPS6KL1,
DLST, GAST, PNMA1, ZPBP2, PDGFRA, KRT17, KRT16, KRT42P, SLC24A4, ITPK1-AS1, NAALAD2, CHORDC1, DLG2, NDUFB1, CPSF2, ATXN3, HAP1, FOXN3, FCF1, AREL1, RIOX1, LINC01094, NAA11, GK2, SLC10A1,
TAF4B, ACOT6, RIN3, YLPM1, MAF, CCDC177, JUP, FOXN3-AS1, SNORA79, AQP4-AS1, KRT33B, ITPK1, FOXN3-AS2, LTBP2, TTC9, ADAM20, MED6, ADAM20P1, SYNJ2BP, ADAM21, SEL1L, BMP2K, MAP3K9, MIR5705, ZFYVE1,
DCAF4, PGF, ZC2HC1C, EIF2B2, MLH3, MIR192, MIR194-2

Low copy number (1054):
TEN1-CDK3 ACOX1 FAM234B ANKRD35 TEN1 ARHGAP32 PTPRS BRD10 THSD7B USP3-AS1 FBXL22 RESF1 PIEZO2 LINC00667 LOC728323 CEP192 DAPL1 AGO4 MC5R ZNF519 MC2R ATP8B1 TMEM200A MIMS1 SNAP25-AS1
SPMIP4 MIR4670 IFT54 IFI44 IFI44L B3GNT7 SNORD82 SNORA75 SNORD20 AKAP8 RNMT PCDH11Y FCGBP RUMY2 H2BP1 FCGR1BP GNG5 RPF1 UOX ECM2 CENPP ARMC9 MIR4777 LHX8 DNAJB4
GIPC2 FUBP1 NEXN ASB17 ACADM NUCLEOLIN SNORD45A SNORD45C AKAP8L ZNHIT6 ODF2L CLCA1 PIGK FLJ31662 CNN3 ABCD3 ARHGAP29 MIR760 GCLM DNTTIP2 SH3GLB1 MIR4423 SAMD13 SSX2IP DNASE2B
MCOLN3 LOC100129046 LINC01364 LMO4 LINC01140 C1orf146 BTBD8 EPHX4 F3 PARD6G LRRC8C-DT LRRC8B LRRC8C ZNF326 GEMIN8P4 FNBP1L GBP1P1 RPAP2 TTLL7 SNORD21 RPL5 SNORA66 GFI1 ZZZ3 USP33
ANKRD13C-DT CTH PTPRJ LOXL4 SRSF11 H3-5 ANKRD13C MSH4 ZRANB2-DT RABGGTB SNORD45B CCN1 CLCA3P RWDD3 TLCD4 LOC729970 SLC16A14 LOC646626 BCL10 C1orf52 MCOLN2 HSP90B3P CDC7 NUDT4B LOC100131564
DR1 RNU5D-1 RNU5E-1 TMED5 CCDC18 ASAP2 DIPK1A ADGRL4 PTBP2 GBP7 GTF2B GLMN HFM1 ULK4 SELENOF SLC44A3 SOBP DLGAP1-AS3 FLJ13224 SINHCAF PIN1P1 LRRC40 MIR186 ZRANB2 CLCA2
SYDE2 PRKACB CTBS ADGRL2 MTF2 ERICH3 ADAMTS14 GBP5 BARHL2 DPYD-AS1 ST6GALNAC5 SLC35A3 GBP2 GBP1 RBMXL1 PKN2 GBP6 LRRC30 HS2ST1 MIR137 MIR2682 KYAT3 HENMT1 EEIG2 INTS13
RNPC3 PRPF38B PTGFR EVI5 LETR1 DENND5B-AS1 ETFBKMT AMN1 FBXO36 MIGA1 ETFRF1 ZRANB2-AS1 ACTG1P4 DENND5B SP140 AMY2B MIR5698 IPO8 LINC00941 CAPRIN2 LINC02909 RAP1GAP2 IRAG2 LPAR3 FPGT
LINC01555 DNAI3 LRRIQ3 BRDT PLPPR4 ZNF644 CXADRP3 DDX11 VCAM1 MIR3156-2 GBP4 SLC71A1 MIR553 LRRC39 GPR88 LINC01349 LINC00668 MIR137HG HSD3B1 ZNF697 HAO2 DBT RTCA GPSM2 SSPN
BHLHE41 RASSF8-AS1 MIR4302 FGFR1OP2 SPATA42 PARD3B FNDC7 MGC27382 YARS2 SLC25A24 GPR61 GNAT2 MIR197 SYPL2 CYB561D1 ATXN7L2 SCARNA2 GNAI3 PSMA5 TMEM167B TAF13 CELSR2 PSRC1 SARS1 MYBPHL
AMPD2 MAP2 ERGIC2 FAR2 CC2D2B TRIP12 DDAH1 C2CD5 HHAT LRRC8D EXTL2 LOC729987 ADAM30 POTEC NOTCH2 DPH5 NBPF7P REG4 ETNK1 TRMT13 FRRS1 ARHGAP28 HSD3B2 LINC00622 PHGDH
SNX7 PLPPR5 TM7SF3 C12orf71 MED21 WARS2 MIR3976 TMEM200C LINC00526 DNM1L PKP2 AMIGO1 SORT1 CFAP276 ELAPOR1 ZBTB14 DNAI7 SP110 CLCA4 DCDC2 MIR4317 UBL4B ALX3 OVCH1 VAV3-AS1
SLC30A7 GSTM3 EPS8L3 S1PR1 CDC14A GSTM5 PRMT6 TBX15 SLC6A17 LINC00477 DNAJA1P5 MIR920 TAFA3 RHOC MOV10 PPM1J CAPZA1 RBM15 LOC643441 AKR7A2P1 SLC16A1 RASSF8 BMAL2 LDLRAD4 MAPK1
MRPS35 REP15 MANSC4 FMN2 TSHB TSPAN2 AKAIN1 MAB21L3 GSTM4 EPB41L3 LRRC7 PALMD ENTPD1-AS1 CLEC6A ZNF595 ATP1A1 ATP1A1-AS1 STRIP1 NRAS CSDE1 SIKE1 AHCYL1 DAZL DPH3 OXNAD1
MIR320B1 BCL2L15 PTPN22 AP4B1-AS1 PHTF1 SEC22B CSF1 LOC100129138 DISP1 ITPR2 MIR4256 KCNA3 PROK1 LAMTOR5 AICDA MFAP5 CYMP KCNA2 FGD4 CTTNBP2NL GOLT1B STK38L KCNA10 STXBP3 NHLH2
SLC22A15 PTHLH CLEC4E CLEC4D PRLH RAB17 CD2 CD58 MIR3714 BCAS2 SYCP1 DENND2C AMPD1 SASS6 TRIM33 PLCL2 DCLRE1B RSBN1 AP4B1 HIPK1 DDX11-AS1 ANKRD30B MIR942 TRIM45 TTF2
ZNF718 LOC440600 SPX WNT2B ST7L MIR563 PZP PZP2P LINC00987 RIMKLB SLC16A4 A2M-AS1 RECQL LDHB KLHL42 PHC1 M6PR VANGL1 MAN1A2 OPRK1 CCDC91 CEPT1 DRAM2 LRIF1 CD53
VTCN1 LINC00869 FGD5-AS1 MRPS25 ASB18 DRC11 CIMAP3 MAGI3 KRAS AGL SPAG17 CLCC1 TIMP4 LINC00612 KCNC4 LAMA1 MIR4270 CMAS PYROXD1 PRSS45P COL11A1 NGF METTL6 SH3BP5-AS1 COL6A4P1
CAPN7 GDAP2 WDR3 IAPP CASQ2 OLFM3 ANKRD28 DOCK1 LOC100129620 KCNJ8 BCAR3 VENTXP7 CHI3L2 DENND2D TSPAN11 NR2C2 SGO1-AS1 SGO1 PP2D1 SATB1 OLFML3 DNER AK5 PTGFRN HMGCS2
COLQ HACL1 A2M EAF1 COL24A1 SLCO1A2 TMTC1 TENT5C SYT6 ABCC9 MKRN2OS TSEN2 TAMM41 RAP1A INKA2-AS1 RBSN DDX20 FGD5 WDR77 OVGP1 C1orf162 ATP5PB RAB5A LINC01160 KLRG1
MIR4791 A2ML1 RPL32 SNORA7A TMEM40 CCK BTD MKRN2 CCDC174 SH3BP5 GRIP2 LRIG2 PTGER3 NKIRAS1 TNNI3K RPL15 PTH1R PRSS42P RFTN1 HDAC11 LSM3 NBPF6 XPC INKA2 PDSS2
TRMT10B EXOSC3 EFHB LOC339862 TRPM8 CD101 PP14571 MIR149 RNPEPL1 CLEC2D NRADDP HIGD1A CCDC12 PPFIBP1 GYS2 FAM194C CLEC1A CLEC7A KAT2B KLRC4 LINC01252 KLRC3 SLCO1C1 FPGT-TNNI3K CLEC9A
CLEC2A CLEC2B CLEC12B CLEC12A KLRF2 KLRF1 UBE2E1 CYP8B1 KRABD1 MYL3 ABCA4 CHCHD4 CD69 NUP210 LOC100506314 MARCHF11 KCNH8 SS18L2 ZBTB47 NKTR ACKR2 PGBP CAND2 DUSP28 CAPN10
LOC200772 AGXT LOC374443 MAB21L4 LINC00606 HSD3BP4 KLHL40 CCDC13-AS1 CCDC13 NBEAL2 KCND3 OXSM LINC00692 ALG14 NGLY1 KLRD1 GABARAPL1 KLRK1 KLRC4-KLRK1 HRH1 SLC6A1-AS1 MIR3976HG KIF9 CLEC1B ZNF662
POMGNT2 FGD5P1 CLECL1 ARL17B MAGOHB KLRA1P LYZL4 MIR614 GPRC5D XCR1 EOMES TAS2R10 TAS2R8 TAS2R9 TAS2R7 PRH1 TAS2R13 PRR4 TAS2R50 PRH2 TAS2R14 STYK1 SLCO1B7 SEC22C DDX12P
ST6GALNAC3 EIF1B TMEM43 WDR47 GPC1 GPR35 KLRB1 TAS2R42 WNT7A MANSC1 LOH12CR2 SUSD5 TOP2B MIR4442 NR1D2 LINC00691 LRRC3B SNRK-AS1 SNRK CXCR6 LMNTD1 SNORA6 SNORA62 RPSA CSRNP1
MOBP XIRP1 CCR8 MLPH WDR48 GORASP1 KLRC1 CAMP MIR4443 TPRXL CDC25A ABHD5 SPINK8 NME6 TREX1 ZNF589 CCDC51 PLXNB1 TMA7 ATRIP LINC00620 MIR128-2 RERGL AZI2 CMC1
DDX47 RPL13AP20 CCR1 PTPN23 CSPG5 PDCD6IP KLHL18 SETD2 TCAIM ZNF445 ZNF35 ZNF660 ZNF197 KIAA1143 ZNF501 ZNF502 ZKSCAN7 UBP1 EPM2AIP1 RPL14 ZNF620 ZNF621 ZNF619 ANO7 MTERF4
CCR9 EXOSC7 CDCP1 CLEC3B DCLK3 TAS2R30 ERP27 PRB3 DERA MIR3974 GPD1L HDLBP TMPPE HHATL FBXL2 THRB-AS1 MIR4792 SLC25A38 TMEM158 CAPZA3 PLCZ1 SLC6A1 TTC21A KIF9-AS1 MIR613
SLCO1B3 LZTFL1 SMCO3 H2AJ H4C16 WBP11 GASK1A CDKN1B SKP1P2 CCR3 DUSP16 APEH MST1 FAM95C CCR2 CCR5 MIR4793 CCRL2 UCN2 SHISA5 IP6K2 YBX3 TAS2R20 SLC25A51 ELP6
DALRD3 WDR6 MIR425 NDUFAF3 MIR191 IMPDH2 TAS2R31 P4HTM ADORA3 MIR138-1 MIR564 TMEM42 ENTPD3 TGM4 PRB4 KIF15 PPP1R7 CDHR4 RNF123 AMIGO3 GMPPB INKA1 MIR5193 UBA7 SYT10
SNTN LIMD1 LIMD1-AS1 MST1R MON1A CAMKV ART4 ARHGDIB STRAP EPS8 GPR62 RRP9 PCBP4 ACY1 ABHD14A PARP3 ABHD14B RPL29 TRANK1 RBM15B MANF DYNC1LI1 CMTM6 ZNF860 ABHD14A-ACY1
IQCF5 IQCF1 IQCF2 CRIPTO CRTAP COPS9 ALS2CL LARS2-AS1 PRSS50 LOC100132146 SLC6A6 PRSS46P SLC6A20 LRRC2 CX3CR1 ALDH1B1 IGFBPL1 GPR19 CREBL2 C12orf60 SLC25A20 PRKAR2A LINC00696 OLR1 FAM201A
APOLD1 PSMD6 PSMD6-AS2 MIR1226 MIR711 COL7A1 UQCRC1 NEK10 FBXW12 BSN-DT BSN POC1A PRICKLE2-AS3 PRICKLE2-AS2 LINC00994 PRICKLE2-AS1 NME7 TMEM89 SLC26A6 CCR4 CELSR3 PLEKHA5 SACM1L DCAF10 TRAIP
RTP3 TOPAZ1 TAS2R46 LRP6 APRG1 AQP12B AQP12A ZDHHC3 IP6K1 CMTM8 EIF1B-AS1 PDE6H MGP RBM5-AS1 RBM5 NAA80 HYAL3 IFRD2 LOC100506393 CNOT10 QARS CIMIP7 OTOS GNAI2 STT3B
LSMEM2 SEMA3B DCAF1 GRM2 IQCF6 IQCF4P IQCF3 TMIE TMEM52B MIRLET7G ALAS1 TWF2 TLR9 PPM1M LMO3 ARIH2OS SLC4A7 GUCY2C ARIH2 DHX30 LRRFIP1 DUSP7 PPARG MGST1 SLC22A13
OXSR1 C3orf49 THOC7 PRICKLE2 PFKFB4 SLCO1B1 ENTPD3-AS1 ACVR2B-AS1 GOLGA4 ANKMY1 WNT5A SYN2 STIMATE-MUSTN1 STIMATE MUSTN1 STAC SLC38A3 GNAT1 SEMA3F USP19 CCDC71 LAMB2 LAMB2P1 KLHDC8B IHO1
OSBPL10-AS1 TUSC2 HYAL2 VAV3 ZMYND10 NPRL2 CYB561D2 TMEM115 NICN1 QRICH1 RASSF1 AMT TCTA GPX1 LINC00907 MIR3938 PIK3C2G RERG MIR26A1 AEBP2 MIR4272 SLC6A11 MYD88 ANKRD18A PLCD1
VILL RAD54L2 PLBD1 UBE2E2 ACTR8 SELENOK CHIA NTNG1 ATF7IP LTF TRIM71 VIPR1 VGLL4 HTR7P1 NCKIPSD ACVR2B SMARCC1 ZCWPW2 PTPRM LRTM1 LINC00693 SNORD19 SNORD69 SNORD19B KIF1A
MLH1 NEK4 SPCS1 DAG1 LRRFIP2 C3orf62 MIR4271 ODF4 HYAL1 C3orf18 HEMK1 TEX264 AKNAD1 MIR4787 TYW3 TASOR LARS2 CEP15 PDE3A FEZF2 BCL2L14 RBM6 MIR135A1 GLYCTK DENND6A
ARHGEF3-AS1 ASB14 ARF4 ACAA1 DLEC1 SYNPR-AS1 LINC01387 SMCO2 IL17RB PDHB CHCHD3 KCTD6 ACOX2 FAM107A RPP14 SEMA3G CACNA2D3-AS1 TNNC1 ESRG APPL1 NEGR1-IT1 PTPRO ITIH1 GLT8D1 GNL3
NT5DC2 UQCC5 NISCH STAB1 PASK RAF1 CISH ERC2-IT1 CHIAP2 KBTBD8 USP4 ANO10 ITIH4 PTPRG-AS1 WDR82 PDE12 SLMAP BCAT1 SCN10A PXK ARPP21 SCN11A RFT1 EXOG TAS2R19
PRKCD DCP1A DNASE1L3 MAPKAPK3
